# mandibulofacial dysostosis, Guion-Almeida type

Organism: Caenorhabditis elegans
Source: Alliance of Genome Resources disease annotations
Evidence codes: IEA electronic annotation

A syndrome characterized by progressive microcephaly, micrognathia, microtia, dysplastic ears, preauricular skin tags, speech delay, significant developmental delay, midface and malar hypoplasia.

Associated genes (1):
- eftu-2 (Tr-type G domain-containing protein): implicated via orthology, IEA based on EFTUD2 (Hsa), Eftud2 (Mmu), SNU114 (Sce), eftud2 (Dre)

Identifier: DOID:0080196
Synonyms: growth and mental retardation, mandibulofacial dysostosis, microcephaly, and cleft palate; mandibulofacial dysostosis-microcephaly syndrome; mandibulofacial dysostosis with microcephaly; MFDGA; MFDM; MFDM syndrome
Parent terms: is a autosomal dominant disease; is a intellectual disability; is a microcephaly; is a syndrome; is a Mandibulofacial Dysostosis
